Organism: Homo sapiens
Source: Enrichr library Rare Diseases AutoRIF Gene Lists
Set type: genes associated with a disease
Resource: https://amp.pharm.mssm.edu/geneshot/

Genes (33):
ACD, ACTA2, ATG7, BOK, CASP3, CCNB1, CDA, CHST6, CTSD, ERN1, F2, GLS, KIT, MAP1LC3B, MMUT, MTOR, NEB, NLGN1, PARP1, PGC, RHO, SEL1L, SETD7, SMAD2, SMAD3,
SOD1, SQSTM1, TGFB1, TGFB2, TGFB3, TGFBI, TTPA, XBP1

Gene list: Corneal dystrophy Avellino type
